ionotropic olfactory receptor activity
Drosophila melanogaster, Gene Ontology annotations

Enables the transmembrane transfer of an ion by a channel that opens when a specific odorant has been bound by the channel complex or one of its constituent parts.

Identifier: GO:0170020
Parent terms: is a olfactory receptor activity; is a ligand-gated monoatomic ion channel activity
Aspect: molecular function
Evidence codes: HDA high-throughput direct assay; IDA direct assay; IGI genetic interaction; IMP mutant phenotype; ISM sequence model; ISS sequence or structural similarity

Genes annotated directly (35):
- Or67d (Odorant receptor 67d): enables, IMP PMID:16928861; IMP PMID:17392786
- Or47a (Odorant receptor 47a): enables, HDA PMID:16615896; IDA PMID:24661599; ISM PMID:10089887
- Or43a (Odorant receptor 43a): enables, HDA PMID:16615896; ISM PMID:10089887
- Or59a (Odorant receptor 59a): enables, ISS PMID:10089887
- Or47b (Odorant receptor 47b): enables, HDA PMID:16615896; IMP PMID:31629603
- Or35a (Odorant receptor 35a): enables, HDA PMID:16615896; IDA PMID:30740970
- Or65a (Odorant receptor 65a): enables, HDA PMID:16615896
- Or82a (Odorant receptor 82a): enables, HDA PMID:16615896
- Or43b (Odorant receptor 43b): enables, HDA PMID:16615896
- Or10a (Odorant receptor 10a): enables, HDA PMID:16615896; IDA PMID:30280229; IDA PMID:30740970
- Or33c (Odorant receptor 33c): enables, ISM PMID:10089887
- Or98a (Odorant receptor 98a): enables, HDA PMID:16615896; IDA PMID:30280229
- Or67c (Odorant receptor 67c): enables, HDA PMID:16615896
- Or67a (Odorant receptor 67a): enables, HDA PMID:16615896
- Or9a (Odorant receptor 9a): enables, HDA PMID:16615896
- Or59b (Odorant receptor 59b): enables, HDA PMID:16615896
- Or49b (Odorant receptor 49b): enables, HDA PMID:16615896
- Or22b (Odorant receptor 22b): enables, ISM PMID:10089887
- Or85b (Odorant receptor 85b): enables, HDA PMID:16615896; IDA (part of detection of chemical stimulus involved in sensory perception of smell; occurs in plasma membrane) PMID:20147286
- Or2a (Odorant receptor 2a): enables, HDA PMID:16615896; ISM PMID:10089887
- Or19a (Odorant receptor 19a): enables, HDA PMID:16615896
- Or56a (Odorant receptor 56a): enables, IDA PMID:24661599
- Or22a (Odorant receptor 22a): enables, HDA PMID:16615896; IDA PMID:24661599; IDA PMID:30740970; ISM PMID:10089887
- Or85e (Odorant receptor 85e): enables, ISM PMID:10089887
- Or23a (Odorant receptor 23a): enables, HDA PMID:16615896; ISM PMID:10089887
- Or85f (Odorant receptor 85f): enables, HDA PMID:16615896
- Or94b (Odorant receptor 94b): enables, IDA PMID:30280229
- Or85a (Odorant receptor 85a): enables, HDA PMID:16615896
- Or71a (Odorant receptor 71a): enables, IDA PMID:30740970
- Ir84a (Ionotropic receptor 84a): enables, IMP PMID:31629603
- Orco (Odorant receptor co-receptor): contributes to, IDA (part of detection of chemical stimulus involved in sensory perception of smell; occurs in plasma membrane) PMID:20147286; IGI with Or22b, Or22a (part of detection of chemical stimulus involved in sensory perception of smell; occurs in dendrite; occurs in plasma membrane) PMID:26416146 | enables, IDA PMID:24661599
- Or33b (Odorant receptor 33b): enables, HDA PMID:16615896; ISM PMID:10089887
- Or7a (Odorant receptor 7a): enables, HDA PMID:16615896; IDA PMID:30280229
- Or88a (Odorant receptor 88a): enables, HDA PMID:16615896
- Or33a (Odorant receptor 33a): enables, IDA PMID:24661599; ISM PMID:10089887

Genes annotated directly: enables, ISS (24):
Or13a, Or19b, Or1a, Or22c, Or24a, Or30a, Or42a, Or42b, Or45a, Or45b, Or49a, Or63a, Or65b, Or65c, Or67b, Or69a, Or74a, Or83a, Or83c, Or85c, Or85d, Or92a, Or94a, Or98b
